Gene list: PMC3470785-NIHMS377161-supplement-12.pdf-78-VRK1 VRK1
Species: Homo sapiens
Database: Enrichr library Rummagene kinases
Study: PMC3470785
Set type: gene sets mined from supplementary tables of open-access papers
Resource: https://rummagene.com/

Genes (28):
- PCCA (propionyl-CoA carboxylase subunit alpha)
- COX17 (cytochrome c oxidase copper chaperone COX17)
- USP46 (ubiquitin specific peptidase 46)
- SCG5 (secretogranin V)
- NLE1 (notchless homolog 1)
- SMARCA1 (SNF2 related chromatin remodeling ATPase 1)
- DNASE1L1 (deoxyribonuclease 1 like 1)
- LYRM1 (LYR motif containing 1)
- ACTA1 (actin alpha 1, skeletal muscle)
- SZT2 (SZT2 subunit of KICSTOR complex)
- RAB11FIP2 (RAB11 family interacting protein 2)
- HEPH (hephaestin)
- ADARB1 (adenosine deaminase RNA specific B1)
- WFDC2 (WAP four-disulfide core domain 2)
- DAPK3 (death associated protein kinase 3)
- SLC4A4 (solute carrier family 4 member 4)
- VCAM1 (vascular cell adhesion molecule 1)
- IRF9 (interferon regulatory factor 9)
- PDIA5 (protein disulfide isomerase family A member 5)
- PLCB4 (phospholipase C beta 4)
- CRCP (CGRP receptor component)
- TUBG2 (tubulin gamma 2)
- RAB21 (RAB21, member RAS oncogene family)
- FBLN2 (fibulin 2)
- MMP11 (matrix metallopeptidase 11)
- SLC9A6 (solute carrier family 9 member A6)
- SENP3 (SUMO specific peptidase 3)
- COX10 (cytochrome c oxidase assembly factor heme A:farnesyltransferase COX10)
